# hsa-miR-4749-3p

Organism: Homo sapiens
Source: Harmonizome dataset TargetScan Predicted Conserved microRNA Targets
Set type: microRNA
Association: target gene-microRNA associations predicted using conserved miRNA seed sequences
Measurement: association by computational motif search

Genes (180):
STAG2 EML3 DPYSL3 RALGDS GANAB ZNF518B MMP24 WBP1 KCND1 ATOSB CHD4 PAX8 SLC24A2 BCL2L1 SORCS1 PGF BRPF1 UBN1 DPP3 ZBTB4 SESN2 PHC2 DACT1 SH2D1B BMERB1
ADRA1B FMOD CNPY3 TMEM216 ETV1 HDAC11 VANGL1 VPS37D KAT7 KCNH2 ANKRD52 YIPF2 PTPRF C2orf68 ATXN7L3 SLC35F1 KPNA1 SPHK2 CD2BP2 DNAJC8 MTPN PRPF38A KLF12 HDAC5 ARRB1
FAM131B UNK OST4 ANTXR2 CAMK2B AGAP2 PDCD7 LRFN1 NOL4L DLG2 LPCAT3 JUP SRCAP FUZ VTI1A CADM3 BSDC1 SNX11 NUPR1 EMP2 MAP3K1 SPRYD3 PRKACA TNFRSF9 SMAD2
ARFIP2 SOX10 ABCB9 HEYL DHDDS NNAT TNPO3 ZNF395 NPNT HNRNPUL1 PDAP1 SSH2 CDH24 MAPK1 CLLU1 KIRREL1 DCTN1 IQSEC2 MAP3K2 FBRS IRF1 BSN AKT1S1 TFCP2L1 OAZ2
PLEKHA2 ABCA1 ZNF609 FBXO24 CIC HELZ GAPDH NPTX1 KIT CD320 HOXC11 SCN4B ETS1 RGS14 PID1 RASSF3 ACTN4 TMEM51 COG5 TMEM151A RARG BCL3 CPEB2 FCHSD2 SHISA6
RORA SMIM12 NFIX ANKRD13B BBC3 CDS2 ARHGAP39 KMT2D EIF2S1 RAVER1 NHERF2 PIK3R1 KMT2C GPX3 SYS1 SCRT1 DDX6 DIXDC1 CCDC184 KDM6B TNPO1 ZFP3 NEO1 ZC3H7B GIGYF1
NALF2 NXF1 CFL1 MINK1 WIZ RAB5B MDGA1 DAB2IP XPO4 BMF NOVA1 PIK3C2B IER5L SCRT2 PLXNA1 ASPNAT ATP1B2 TMOD2 CUX1 GRK2 HIF1AN BMP8B ELL SLC11A1 ZFTA
NACC2 WASF2 SPRY3 IGF2BP1 TBC1D24

Link: http://www.targetscan.org/cgi-bin/targetscan/vert_70/targetscan.cgi?mirg=hsa-miR-4749-3p
